Gene list: non-recombinational repair
Species: Homo sapiens
Database: Harmonizome dataset GO Biological Process Annotations 2015
Description: A DNA repair process in which that does not require the exchange of genetic material between the broken DNA molecule and a homologous region of DNA. (Gene Ontology, GO_0000726)
Link: http://amigo.geneontology.org/amigo/term/GO:0000726
Set type: biological process

Genes (21):
ATP23, KDM2A, LIG1, LIG3, LIG4, MLH1, MRE11, NHEJ1, NSMCE2, PAXX, POLA1, POLQ, PRKDC, PRPF19, PSMD14, RNF8, SETMAR, SMC5, XRCC4, XRCC5, XRCC6
